spermatheca
Caenorhabditis elegans, WormBase anatomy annotations

an accordion-like tube that contains sperm and is the site of oocyte fertilization.

Identifier: WBbt:0005319
Parent terms: is a hermaphrodite-specific; part of hermaphrodite gonad
Child terms with annotated genes: anterior spermatheca (283); posterior spermatheca (282)

Genes expressed here (335):
- sca-1: WBPaper00004979
- Y56A3A.22: WBPaper00061045
- sup-26: WBPaper00050903
- unc-129: WBPaper00003139
- nurf-1: uncertain, WBPaper00029055
- spc-1 (Spectrin alpha chain): WBPaper00054984
- vps-33.1: WBPaper00050040
- lin-12: WBPaper00002277; WBPaper00064269 | enriched, WBPaper00065841
- unc-44: WBPaper00050654
- lgg-2: WBPaper00036347
- sms-5: WBPaper00057293
- wts-1: WBPaper00034726; WBPaper00035180
- nhr-21: WBPaper00041419
- vps-33.2: WBPaper00050040
- unc-85: WBPaper00066721
- sma-9: WBPaper00006346
- cnx-1: WBPaper00026928
- raga-1: WBPaper00036348
- inx-10: WBPaper00005286; WBPaper00034741
- stha-3: WBPaper00027758 | enriched, WBPaper00065841
- mlck-1: WBPaper00054992 | enriched, WBPaper00065841
- aak-2: WBPaper00031692
- T26E3.4: uncertain, WBPaper00036040
- hsp-43: WBPaper00004245
- inx-3 (Innexin-3): WBPaper00034741
- ZK813.3: WBPaper00005281; WBPaper00027758 | enriched, WBPaper00065841
- srp-6: WBPaper00031025
- cox-6C: WBPaper00036040
- tax-6: WBPaper00005483
- pat-6: WBPaper00005915
- F36A2.7: WBPaper00036040
- rig-6: WBPaper00033047
- rict-1: WBPaper00032936
- akt-2: WBPaper00003173
- ubq-2: WBPaper00002284
- osm-11: WBPaper00032102
- mbl-1: WBPaper00066410
- pan-1: WBPaper00042412
- snt-1: WBPaper00001750
- djr-1.2: WBPaper00006525; WBPaper00041086
- rin-1: WBPaper00043985
- pat-4: WBPaper00005261
- egli-1: WBPaper00025129
- let-502: partial, WBPaper00054992
- cccp-1: WBPaper00045066
- fasn-1: WBPaper00037955
- apm-3 (MHD domain-containing protein): WBPaper00026639
- par-3: WBPaper00024262
- nck-1: WBPaper00038275
- ztf-2 (Zinc finger protein ztf-2): WBPaper00006525; WBPaper00027683
- nmy-1: WBPaper00006525 | enriched, WBPaper00065841
- nfya-2: WBPaper00030771
- egl-36: WBPaper00002849
- vps-32.1 (Charged multivesicular body protein 4b): WBPaper00006525; WBPaper00033139
- ncr-2: WBPaper00024550
- nid-1: WBPaper00004414
- trpa-1: WBPaper00029313
- pas-5: WBPaper00040206
- doxa-1: WBPaper00041607
- tyra-3: WBPaper00038234
- abtm-1: WBPaper00038292
- F42A10.5: WBPaper00036040
- lev-11: WBPaper00013408 | enriched, WBPaper00065841
- fbl-1: WBPaper00006525; WBPaper00026765
- arf-1: WBPaper00006525; WBPaper00024631
- wdr-5.1 (WD repeat-containing protein wdr-5.1): WBPaper00032309
- ari-1.1: WBPaper00027075
- bus-18: WBPaper00032379
- inx-13: WBPaper00034741
- wnk-1 (Serine/threonine-protein kinase WNK): WBPaper00030813
- unc-112: WBPaper00004212
- pptr-1: WBPaper00032946
- let-2: WBPaper00002813
- nhr-66: partial, WBPaper00042262
- D2007.1: WBPaper00031003
- aipl-1 (Anaphase-promoting complex subunit 4-like WD40 domain-containing protein): WBPaper00038403
- let-721: WBPaper00035219
- ceh-14: WBPaper00004435; WBPaper00029055; WBPaper00042307
- unc-94: WBPaper00032351
- nhr-206: WBPaper00029055; WBPaper00036257
- ppk-1: WBPaper00029345; WBPaper00031242
- apl-1: WBPaper00031506
- cap-1: WBPaper00065093
- ubxn-3: WBPaper00029386
- rib-1: WBPaper00050624
- smo-1: WBPaper00006525; WBPaper00024467
- daf-9: WBPaper00005054; WBPaper00005086; WBPaper00006519
- pcm-1 (Protein-L-isoaspartate O-methyltransferase): WBPaper00032321
- tat-2 (Phospholipid-transporting ATPase): WBPaper00032240; WBPaper00035064; WBPaper00040902 | enriched, WBPaper00065841
- sft-4: WBPaper00054186
- vps-18: WBPaper00032272
- lfe-2: WBPaper00003017
- zmp-2: WBPaper00036427
- cdc-48.1: WBPaper00027630; WBPaper00060254
- ipla-1: WBPaper00031898
- cacn-1: WBPaper00035978
- jun-1: WBPaper00029055; WBPaper00042262; WBPaper00044399
- gck-3: WBPaper00030813
- exc-6: WBPaper00006525; WBPaper00050308; WBPaper00056902 | enriched, WBPaper00065841
- catp-6: WBPaper00044313; WBPaper00053837
- dgn-1: WBPaper00027321
- cdc-42: WBPaper00056137
- pqn-21: WBPaper00042262 | uncertain, WBPaper00042262
- mctp-1: WBPaper00059962 | enriched, WBPaper00065841
- elp-1: WBPaper00032363
- pitr-1: WBPaper00049853
- bus-2: WBPaper00036131; WBPaper00037686
- rer-1: WBPaper00006525; WBPaper00036040
- uggt-1: WBPaper00060116
- unc-31: WBPaper00030754
- ape-1: uncertain, WBPaper00036040
- tag-123 (Transmembrane 9 superfamily member): WBPaper00006525; WBPaper00025129
- glb-10: WBPaper00038444
- hlh-29: WBPaper00029063 | partial, WBPaper00041789
- phy-3: WBPaper00005253 | enriched, WBPaper00065841
- rund-1: WBPaper00006525; WBPaper00045066
- ina-1: WBPaper00050256
- plc-3 (1-phosphatidylinositol 4,5-bisphosphate phosphodiesterase gamma plc-3): WBPaper00024307
- ndx-1: WBPaper00031003; WBPaper00038444
- gpa-10: WBPaper00003465 | enriched, WBPaper00029359
- aakg-3: WBPaper00031003
- dnj-11: WBPaper00006525; WBPaper00029055
- puf-9: WBPaper00029255
- gap-3: WBPaper00032198
- unc-70: WBPaper00054984
- sid-5: WBPaper00041563
- skr-1: WBPaper00050332
- igcm-3 (Ig-like domain-containing protein): WBPaper00033047
- ife-2: WBPaper00036364
- goa-1: WBPaper00002141
- ephx-1: WBPaper00006525; WBPaper00034665
- sup-17: WBPaper00026838
- lnkn-1: WBPaper00046064
- lam-3: WBPaper00006014
- ergo-1: WBPaper00065028
- gem-4 (Nicotinic receptor-associated protein 1): partial, WBPaper00006177
- orai-1: WBPaper00006525; WBPaper00028994
- irk-2: WBPaper00040701
- nrde-3: WBPaper00065028
- aakg-5: WBPaper00044832
- egl-26: WBPaper00005103
- mab-23: WBPaper00005463
- lim-8 (PDZ domain-containing protein): WBPaper00030924 | enriched, WBPaper00065841
- fkh-6: WBPaper00005730; WBPaper00006485; WBPaper00055988 | enriched, WBPaper00065841
- vha-7: WBPaper00004601
- acp-2: WBPaper00041802 | enriched, WBPaper00065841
- tps-1: WBPaper00061131
- catp-7: WBPaper00053837
- ztf-16: WBPaper00035549
- mboa-7 (Membrane-bound acylglycerophosphatidylinositol O-acyltransferase mboa-7): WBPaper00031342
- sup-37: WBPaper00041001
- ssp-19: WBPaper00027758
- num-1: WBPaper00031894
- swm-1: partial, WBPaper00055797
- inx-5 (Innexin-5): WBPaper00005286; WBPaper00034741
- pat-12 (Protein pat-12): WBPaper00037850
- sel-10 (F-box/WD repeat-containing protein sel-10): WBPaper00030844
- lis-1: WBPaper00006525; WBPaper00029200
- pitr-3: WBPaper00006525 | enriched, WBPaper00065841
- unc-64 (Syntaxin-1A homolog): WBPaper00003101
- adm-4: WBPaper00026838
- mig-38: WBPaper00006525; WBPaper00041230
- nape-2: WBPaper00050094
- sma-1: WBPaper00054984 | partial, WBPaper00054984
- ser-3: WBPaper00028562
- let-413: WBPaper00004214; WBPaper00032467
- stim-1: WBPaper00028479
- dbd-13 (DB domain-containing protein): WBPaper00027104
- ncr-1: WBPaper00024550
- mir-53: WBPaper00032329; WBPaper00036127
- nhr-48: WBPaper00006412
- tat-4: WBPaper00032240
- dpy-23: WBPaper00050094
- tbh-1: WBPaper00006525; WBPaper00062153
- mett-10 (U6 small nuclear RNA (adenine-(43)-N(6))-methyltransferase): WBPaper00034719
- act-4: WBPaper00001850
- T15B7.15 (GRIP domain-containing protein): WBPaper00036231
- sago-1: WBPaper00006525; WBPaper00065028
- vav-1: WBPaper00026850; WBPaper00034665
- hsp-25: WBPaper00003970
- aipr-1: WBPaper00053330
- srgp-1: WBPaper00037766; WBPaper00037900
- dyn-1: WBPaper00003275
- swt-3: WBPaper00051525
- pmk-2: WBPaper00046439
- upp-1: WBPaper00035098
- clec-223 (C-type lectin domain-containing protein): WBPaper00027758 | enriched, WBPaper00065841
- zig-6: uncertain, WBPaper00031003
- mlp-1: WBPaper00006525; WBPaper00038444 | enriched, WBPaper00065841
- egl-4: WBPaper00004562
- hsp-16.2: WBPaper00004387
- ZK795.3: WBPaper00006525; WBPaper00025169
- cdk-4: WBPaper00003752
- div-1: WBPaper00054520
- nhr-6: WBPaper00006412
- utx-1: WBPaper00041072
- dre-1: WBPaper00029151
- unc-57: WBPaper00006213
- frh-1: WBPaper00028282
- trd-1: WBPaper00046112
- mir-71: WBPaper00032329; WBPaper00036050
- tsp-17: WBPaper00046082
- ife-4: WBPaper00006525; WBPaper00024654
- unc-32: partial, WBPaper00002318
- rnf-121 (E3 ubiquitin ligase rnf-121): WBPaper00036076
- mec-15: WBPaper00035070
- mir-84: WBPaper00028747
- dna-2: WBPaper00005745
- ddb-1: WBPaper00028868
- kgb-1: WBPaper00046151; WBPaper00055168; WBPaper00055423
- pmr-1: WBPaper00024915
- vrk-1: WBPaper00028914
- mir-52: WBPaper00036127
- nhr-23 (Nuclear hormone receptor family member nhr-23): WBPaper00066055
- alg-2: WBPaper00040911; WBPaper00065028
- manf-1: WBPaper00053758; WBPaper00055101
- pad-2: WBPaper00024260
- let-60: WBPaper00065908
- unc-73: WBPaper00026785; WBPaper00034665
- rbpl-1: WBPaper00042183
- scm-1: WBPaper00027627
- sti-1: WBPaper00034672
- let-526: WBPaper00040473
- gvd-1: WBPaper00066528
- magu-4: WBPaper00002318
- hsp-4: WBPaper00006525; WBPaper00005036
- mbf-1: WBPaper00041419
- pezo-1: WBPaper00059759; WBPaper00062168
- mcp-1: WBPaper00038353
- mfb-1: WBPaper00046423
- seu-1: WBPaper00030970
- Y56A3A.7: WBPaper00036050
- ipp-5: WBPaper00005268
- hgrs-1: WBPaper00026641
- attf-4: uncertain, WBPaper00042262
- nas-19: WBPaper00035910
- eat-16 (RGS domain-containing protein;Regulator of G-protein signaling 7): uncertain, WBPaper00003592
- tdpt-1 (5'-tyrosyl-DNA phosphodiesterase): WBPaper00062597
- octr-1 (G-protein coupled receptors family 1 profile domain-containing protein): WBPaper00006525; WBPaper00031303
- pfn-1: WBPaper00026958
- gpa-9: WBPaper00003465
- fli-1: WBPaper00030927
- itx-1: WBPaper00037763
- memo-1: WBPaper00050656
- pak-1: WBPaper00003060
- fln-1: WBPaper00037051; WBPaper00039984 | enriched, WBPaper00065841
- atg-9: WBPaper00062134
- nhr-91: WBPaper00006412
- B0507.1 (EB domain-containing protein): WBPaper00033118
- fshr-1: WBPaper00029084
- ppw-1: WBPaper00065028
- hmgr-1: WBPaper00045369; WBPaper00053915
- mrpl-28 (Large ribosomal subunit protein bL28m): uncertain, WBPaper00036040
- emb-9 (Collagen alpha-1(IV) chain): WBPaper00006525; WBPaper00002813; WBPaper00049314
- smf-1: WBPaper00035485
- nas-7: WBPaper00035910
- unc-78 (Actin-interacting protein 1): WBPaper00006525; WBPaper00006108; WBPaper00027147; 1 more
- catp-5: WBPaper00053837
- pes-8: WBPaper00001752 | enriched, WBPaper00065841
- rhgf-1: WBPaper00034665; WBPaper00045955 | enriched, WBPaper00065841
- wee-1.3: WBPaper00045850
- alg-1: WBPaper00006525; WBPaper00034755; WBPaper00040911; 1 more
- myrf-1: WBPaper00040293
- acs-1: WBPaper00040893
- lit-1: WBPaper00045459
- plc-1: WBPaper00024374
- glp-1: WBPaper00059834 | enriched, WBPaper00065841
- evl-20: WBPaper00005256
- rhr-2: WBPaper00049246
- R12E2.11: WBPaper00035098
- ddl-1: WBPaper00040689
- ehbp-1 (EH domain-binding protein 1): WBPaper00036404
- hlh-30: WBPaper00045314
- cyd-1: WBPaper00003752
- mir-58.1: WBPaper00036050
- clh-1: WBPaper00004423
- nas-9: WBPaper00035910
- eri-1 (3'-5' exonuclease eri-1): WBPaper00006382
- flcn-1: WBPaper00042236
- cgt-3: WBPaper00028914
- daf-12: WBPaper00004181
- ptp-2: WBPaper00028914
- rab-10: WBPaper00027018
- drr-2: WBPaper00036246
- ttr-51: WBPaper00027758 | enriched, WBPaper00065841
- sth-1: WBPaper00025069 | enriched, WBPaper00065841
- nstp-4: WBPaper00006525; WBPaper00030855
- rnp-9: WBPaper00045542
- sqv-4: WBPaper00005541
- nhr-207: WBPaper00029055; WBPaper00036257
- phy-2: WBPaper00026596
- riok-1: WBPaper00045385
- scyl-1: WBPaper00059585
- ags-3: WBPaper00040078
- tre-4: WBPaper00006525; WBPaper00041915
- K08C9.2: WBPaper00027758
- frk-1 (Fer-related kinase 1): WBPaper00048523
- unc-60: WBPaper00005824
- famk-1: WBPaper00058593 | enriched, WBPaper00065841
- srf-3: WBPaper00024246
- clhm-1: WBPaper00043972
- lin-3: WBPaper00003429
- sms-1: WBPaper00050246
- aho-3: WBPaper00040997
- gsr-1 (Glutathione reductase, mitochondrial): WBPaper00049591
- zfp-2: WBPaper00029258
- zyx-1: WBPaper00006525; WBPaper00042056
- inx-12: WBPaper00034741
- lim-6: partial, WBPaper00003509
- unc-87: WBPaper00046489
- chup-1: WBPaper00025129
- F55B11.3: WBPaper00006525 | enriched, WBPaper00065841
- atx-3: WBPaper00006525; WBPaper00029047
- F36D3.4: WBPaper00027758
- cwc-15: WBPaper00038444
- haf-3: WBPaper00024561
- pfn-2: WBPaper00026958
- gon-14 (HAT C-terminal dimerization domain-containing protein): WBPaper00024213
- cas-1: WBPaper00041203
- rpn-10: WBPaper00049177
- cpl-1: WBPaper00005099
- cnp-3 (Calcineurin-interacting protein 3): WBPaper00031862
- akt-1: WBPaper00003173
- cnb-1: WBPaper00005483
- cdh-4: WBPaper00027104; WBPaper00031584
- oga-1: WBPaper00006525; WBPaper00036418
- sacm-1L: WBPaper00044381
- spv-1: WBPaper00056137; WBPaper00048842
- itr-1: WBPaper00003693; WBPaper00003819; WBPaper00004568 | enriched, WBPaper00065841
- ncam-1: WBPaper00059984
- ing-3: WBPaper00032356
- lim-9: WBPaper00030924
- yap-1: WBPaper00041976
- tth-1: WBPaper00023907
- nhr-62: WBPaper00044037

Genes expressed here: WBPaper00006525 (149):
abcf-1, abts-1, acl-8, adah-1, adss-1, amph-1, arl-8, arr-1, asna-1, atg-3, atp-2, best-3, btbd-10, C02F12.5, C13F10.7, C17H12.11, C23H4.6, C30F12.2, C32F10.8, C38H2.2, C39F7.1, ced-12, cerk-1, cest-31, cfim-2,
clh-5, cls-1, copd-1, csn-5, cts-1, cul-3, D1054.1, dhhc-4, dis-3, dnj-12, dog-1, eif-1.A, eif-3.E, eif-6, ept-1, erm-1, F08G12.1, F20D6.11, F23F1.5, F33H2.3, F38A1.8, F39H11.1, F53B1.2, F53E4.1, frm-4,
fubl-1, gck-2, gid-1, gid-8, glb-18, gon-1, gpdh-2, gsp-1, ham-3, hel-1, hinf-1, hmg-1.2, hpo-11, hrg-13, imph-1, ivd-1, kin-19, larp-1, lat-1, M04F3.4, madd-2, mai-2, mct-6, mes-6, metl-1,
mig-10, mkk-4, moc-1, mrpl-16, nhr-20, nipi-3, nol-6, nprt-1, nra-4, nte-1, ntfc-1, nuo-2, obr-4, ogdh-1, paa-1, pad-1, pals-26, pck-2, pde-2, pdhb-1, pole-3, pptr-2, prps-1, ptb-1, R07E5.7,
rab-1, rhr-1, rle-1, rpl-24, rpl-28, rpl-34, rpn-7, rpn-8, rps-17, rps-4, rpt-5, rskn-2, sams-5, scd-1, sdhb-1, sel-9, sftb-2, siah-1, sir-2.2, snb-1, soc-2, spot-1, sqst-1, srbc-58, sre-24,
srh-11, srh-87, srpa-68, T04A6.2, T23G5.2, tli-1, tsg-101, uaf-2, ufm-1, vig-1, viln-1, vps-13A, vps-37, vps-52, vtip-1, W01A11.1, wdr-23, wdr-5.2, xbx-6, Y32H12A.8, Y37E11B.5, Y47G6A.7, Y54F10AL.1, zipt-17

Genes expressed here: WBPaper00006525; WBPaper00038444 (6):
- yop-1 (Receptor expression-enhancing protein)
- W09C5.1 (Ribosome biogenesis protein NSA2 homolog)
- T10B11.6 (Transmembrane protein 53)
- nono-1 (NOPS domain-containing protein;RRM domain-containing protein)
- bcat-1 (Branched-chain-amino-acid aminotransferase, cytosolic)
- R04F11.5 (Mitochondrial import inner membrane translocase subunit Tim29)

Genes expressed here: WBPaper00006525 | enriched, WBPaper00029359 (5):
- enol-1 (Enolase)
- erp-44.1 (Thioredoxin domain-containing protein)
- pqbp-1.1 (WW domain-containing protein)
- rbm-28 (RRM domain-containing protein)
- tsn-1 (Staphylococcal nuclease domain-containing protein 1)

Genes expressed here: WBPaper00032329 (10):
let-7, lin-4, mir-240, mir-252, mir-259, mir-359, mir-785, mir-786, mir-82, mir-85

Genes expressed here: WBPaper00004975 (8):
nlp-19, nlp-27, nlp-20, nlp-5, nlp-18, nlp-9, nlp-13, nlp-24

Genes expressed here: WBPaper00005281 (7):
- ost-1 (Kazal-like domain-containing protein;SPARC)
- dhs-21 (L-xylulose reductase)
- T01H3.3 (MFS domain-containing protein)
- ngat-1 (Beta-1,4-N-acetylgalactosaminyltransferase)
- toca-2 (Transducer of Cdc42-dependent actin assembly protein 2 homolog)
- iff-2 (Eukaryotic translation initiation factor 5A-2)
- R12C12.6 (TMEM9 protein;Transmembrane protein 9)

Genes expressed here: WBPaper00026617 (47):
- msp-10 (Major sperm protein 10/36/56/76)
- msp-113 (Major sperm protein 19/31/40/45/50/51/53/59/61/65/81/113/142)
- msp-142 (Major sperm protein 19/31/40/45/50/51/53/59/61/65/81/113/142)
- msp-152 (Major sperm protein 152)
- msp-19 (Major sperm protein 19/31/40/45/50/51/53/59/61/65/81/113/142)
- msp-24
- msp-29
- msp-3 (Major sperm protein 3)
- msp-31 (Major sperm protein 19/31/40/45/50/51/53/59/61/65/81/113/142)
- msp-32 (Major sperm protein 32)
- msp-33 (Major sperm protein 33)
- msp-36 (Major sperm protein 10/36/56/76)
- msp-37 (pseudo)
- msp-38 (Major sperm protein 38)
- msp-40 (Major sperm protein 19/31/40/45/50/51/53/59/61/65/81/113/142)
- msp-41
- msp-42 (pseudo)
- msp-45 (Major sperm protein 19/31/40/45/50/51/53/59/61/65/81/113/142)
- msp-46
- msp-47
- msp-48
- msp-49 (Major sperm protein 49)
- msp-50 (Major sperm protein 19/31/40/45/50/51/53/59/61/65/81/113/142)
- msp-51 (Major sperm protein 19/31/40/45/50/51/53/59/61/65/81/113/142)
- msp-52 (pseudo)
- msp-53 (Major sperm protein 19/31/40/45/50/51/53/59/61/65/81/113/142)
- msp-54
- msp-55 (Major sperm protein 55/57)
- msp-56 (Major sperm protein 10/36/56/76)
- msp-57 (Major sperm protein 55/57)
- msp-58 (MSP domain-containing protein)
- msp-59 (Major sperm protein 19/31/40/45/50/51/53/59/61/65/81/113/142)
- msp-60
- msp-61
- msp-62
- msp-63 (Major sperm protein 63)
- msp-64 (Major sperm protein 19/31/40/45/50/51/53/59/61/65/81/113/142)
- msp-65 (Major sperm protein 19/31/40/45/50/51/53/59/61/65/81/113/142)
- msp-70
- msp-71 (pseudo)
- msp-72
- msp-74 (MSP domain-containing protein)
- msp-76 (Major sperm protein 10/36/56/76)
- msp-77 (Major sperm protein 77/79)
- msp-78 (Major sperm protein 78)
- msp-79 (Major sperm protein 77/79)
- msp-81 (Major Sperm Protein)

Genes expressed here: WBPaper00029055 (17):
cdkr-3, ceh-39, ceh-45, ceh-79, dhhc-10, duxl-1, efl-2, F26A3.7, ger-1, let-607, lin-29, lin-31, lir-3, nhr-178, nhr-47, T07F8.4, zip-4

Genes expressed here: WBPaper00034665 (8):
- cgef-1 (DH domain-containing protein)
- dock-11 (DOCKER domain-containing protein;PH domain-containing protein)
- ect-2 (Protein ECT2)
- exc-5 (DH domain-containing protein)
- pix-1 (SH3 domain-containing protein)
- tag-52 (Putative protein tag-52)
- tag-77 (FYVE, RhoGEF and PH domain-containing protein tag-77)
- tiam-1 (DH domain-containing protein)

Genes expressed here: WBPaper00042184 (7):
- ins-21 (putative insulin-like peptide alpha-type 1)
- ins-15 (INSulin related)
- ins-3 (putative insulin-like peptide beta-type 3)
- ins-8 (INSulin related)
- ins-18 (INSulin related)
- ins-4 (putative insulin-like peptide beta-type 1)
- ins-17 (Insulin-like peptide 17)

Genes expressed here: WBPaper00042262 (4):
- crh-2 (CREB homolog crh-2)
- egl-44 (TEA domain-containing protein;Transcription enhancer factor-like protein egl-44)
- fkh-7 (Fork-head domain-containing protein)
- nhr-46 (Nuclear Hormone Receptor family)

Genes expressed here: WBPaper00044287 (4):
cyld-1, nemp-1, prkl-1, smim-14

Genes expressed here: WBPaper00050037 (6):
- sup-21 (tRNA-Trp)
- sup-24 (tRNA-Trp)
- sup-28 (tRNA-Trp)
- sup-33 (tRNA-Trp)
- sup-5 (tRNA-Trp)
- sup-7 (tRNA-Trp)

Genes expressed here: enriched, WBPaper00029359 (6):
cpna-2, cyn-7, K10B3.1, mrp-5, stdh-1, zipt-7.1

Genes expressed here: enriched, WBPaper00065841 (175):
F55B11.2 F17E9.4 Y57G11B.2 C04H5.7 toe-2 cpn-4 ule-5 F58D5.2 F16H6.7 gtnt-1 R07B7.6 F09C8.1 R11H6.4 F38A5.22 K02B7.3 C27A7.3 W03G11.2 ttr-34 col-135 clc-1 M02D8.2 ule-3 F54F7.3 F22B5.6 F28H1.4
C07A4.3 dgk-5 Y57G11B.5 F25H5.8 abf-1 zipt-2.1 C40C9.3 C14F11.4 C49C3.2 rga-5 ttr-38 F54F7.9 T24B8.4 F53H4.2 best-8 Y37D8A.19 F13H8.3 F38E9.1 K08D9.9 fut-4 D1086.11 F33E2.10 C36E6.8 K07H8.11 F38B2.6
D1054.9 linc-41 K11H12.6 F22B5.5 chil-25 gtnt-40 Y69H2.3 ZK813.2 ZC373.2 T25B2.2 M28.8 ttr-45 clec-190 Y51H4A.24 F43G6.4 F14B8.6 K07A1.13 clc-9 Y79H2A.2 F55B11.5 F54F7.14 T04F3.1 F54F7.11 sav-1 E02H9.7
K07A1.4 eol-1 F55C10.5 bath-46 F49E2.2 F36G3.3 ZK899.2 ttr-15 aman-3 R05H5.4 clec-222 nspg-1 C18D4.12 F54D1.6 C10B5.3 H41C03.3 ZK930.2 F23F1.6 M01A8.1 C28H8.2 B0563.5 F57C2.4 clec-147 H29C22.1 D1054.10
pugs-6 ZK1037.6 vab-23 C50B8.6 sym-2 pho-12 K12B6.8 try-10 C54F6.5 ZK813.7 linc-21 C08A9.10 ssp-37 cal-5 F17E9.19 Y62H9A.4 T19H5.7 oac-59 D1086.6 ZC513.2 col-153 Y57G11C.1143 F17E9.16 K06B9.6 T13B5.9
Y79H2A.12 W02D9.7 Y43D4A.2 F28C6.10 C16B8.3 nssp-1 R03G8.6 Y36E3A.2 W02B12.13 R08F11.7 Y66A7A.7 let-268 W02D9.6 ttr-2 anr-32 F55B11.7 mlc-7 T21C9.6 chhy-1 K07A1.6 T15B12.1 cyp-34A8 Y62H9A.3 Y49E10.29 snf-9
C07E3.3 T23F2.5 rgl-1 Y48G1BM.6 ttr-42 H20E11.1 F32A5.9 klo-2 C46C2.5 ZK813.1 pals-34 Y67A10A.2 ZC373.3 K11D12.13 gtnt-36 F36A4.5 cnp-2 K02F6.3 C34B4.3 ttr-14 nssp-17 F15G9.1 F23H12.3 plc-2 F35E12.9

Further genes annotated to more specific terms (167):
T23B3.2, pkc-2, test-1, ant-1.1, sec-61.G, rps-23, spcs-2, R06C1.4, rpl-37.1, fkb-1, lbp-6, rplp-0, tram-1, rps-3, rplp-2.2, linc-45, F31B12.3, cyn-5, rpl-18, lmn-1, Y82E9BR.3, rps-18, rmd-2, rps-26, rpl-26,
C15H11.11, ostf-4, lec-6, itm-2, rpl-3, rpl-36A, rps-28, rab-11.1, Y94H6A.10, ergi-2, rpl-13, glb-12, rps-29, F19C6.2, Y37D8A.16, sec-61.B, bbln-1, rps-24, rps-7, gly-12, rpl-18A, dad-1, rps-19, rps-27, rps-5,
acl-14, act-3, rpl-13A, rpl-22, eef-1B.2, ucr-2.2, nex-1, dyf-7, rpl-8, dlc-1, arf-5, rpl-14, trap-2, tba-4, rps-8, rpl-32, aldo-2, rpl-36, eef-1B.1, F52A8.1, rpl-7, trap-3, F07H5.3, F27C8.2, rps-10,
rps-13, gmpr-1, rps-2, rps-11, cepr-104.2, rack-1, rpl-39, sucl-1, rps-3A, rps-20, serp-1.1, rps-14, crt-1, dim-1, ajm-1, rps-9, rpsa-1, C28H8.14, fau-1, rpl-12, rpl-35, imp-2, rps-25, trap-1, rpl-30,
rpl-11.2, pdi-1, ret-1, sec-61.A, Y47G6A.15, rpl-17, rps-6, K03B8.6, syx-6, rpl-27A, M03F4.6, rpl-10a, rpl-41.2, rps-27A, B0353.1, lbp-9, ZK1128.7, act-1, asb-2, rpl-23, F53E2.2, rpl-41.1, rpl-9, mlc-4, icd-1,
ndk-1, cpn-1, rpl-10L, R53.4, hsp-3, pdi-2, rps-21, C48B6.10, rpl-38, rpl-6, rpl-5, rpl-37.2, atf-4, rpl-23A.2, zig-9, eef-1A.1, mel-11, ftt-2, plp-1, eef-2, rps-15, rps-15A, rpl-4, trap-4, klp-12,
F43D2.6, plpp-1.1, lec-1, rpl-31, rpl-35A, zig-11, rpl-21, rps-12, F43C9.2, F49E12.8, F23H11.5, rpl-37A, icd-2, rpl-15, cpg-8, rplp-2.1, cox-5A
